Organism: Saccharomyces cerevisiae S288C
Source: Gene Ontology annotations
Aspect: biological process
Evidence codes: IBA biological aspect of ancestor; IDA direct assay; IEA electronic annotation; IMP mutant phenotype; NAS non-traceable author statement; TAS traceable author statement

Genes annotated directly (23):
- VTI1 (v-SNARE protein VTI1): involved in, IDA PMID:11739407; NAS PMID:30097515
- SSO1 (syntaxin): involved in, IDA PMID:11001046; IDA PMID:19064671; IBA; IEA
- BET1 (Bet1p): involved in, IDA PMID:11001046; IDA PMID:11001058
- SED5 (t-SNARE syntaxin): involved in, IDA PMID:11001046; IDA PMID:11001058; IDA PMID:11959998; IBA
- SEC4 (Rab family GTPase SEC4): involved in, IMP PMID:9017592
- TLG2 (t-SNARE syntaxin TLG2): involved in, IDA PMID:11739407; IBA
- VAM3 (SNAP receptor VAM3): involved in, IDA PMID:11001046; NAS PMID:30097515; IBA
- YKT6 (palmitoyltransferase YKT6): involved in, IDA PMID:11959998; NAS PMID:30097515; IEA
- PEP7 (phosphatidylinositol-3-phosphate binding protein): involved in, IMP PMID:9168472
- BOS1 (Bos1p): involved in, IDA PMID:11001046; IDA PMID:11001058; IBA
- SYN8 (syntaxin): involved in, IBA
- SSO2 (syntaxin): involved in, TAS PMID:10047442; IDA PMID:28112172; IBA; IEA
- GOS1 (Gos1p): involved in, IDA PMID:11959998; IBA
- SNC1 (SNAP receptor SNC1): involved in, IDA PMID:11001046; IDA PMID:11739407; IBA; IEA
- SEC9 (Sec9p): involved in, IDA PMID:11001046; IDA PMID:28112172; IBA
- VAM7 (Vam7p): involved in, IDA PMID:11001046; NAS PMID:30097515; IBA
- PEP12 (SNAP receptor PEP12): involved in, IBA
- SPO20 (Spo20p): involved in, IDA PMID:19064671; IBA
- SEC22 (SNAP receptor SEC22): involved in, IDA PMID:11001046; IDA PMID:11001058; IEA
- SNC2 (SNAP receptor SNC2): involved in, IDA PMID:11001046; IDA PMID:11739407; IDA PMID:19064671; IDA PMID:28112172; 2 more
- SFT1 (Sft1p): involved in, IDA PMID:11959998
- TLG1 (Tlg1p): involved in, IDA PMID:11739407; IBA
- NYV1 (Nyv1p): involved in, IDA PMID:11001046; IBA; IEA

Complexes and other annotated entities (10):
- Endosomal SNARE complex TLG2-VTI1-TLG1-SNC1: involved in, IDA PMID:11739407
- Endosomal SNARE complex TLG2-VTI1-TLG1-SNC2: involved in, IDA PMID:11739407
- Golgi SNARE complex SED5-BOS1-BET1-SEC22: involved in, IDA PMID:11001058
- Golgi SNARE complex SED5-GOS1-SFT1-YKT6: involved in, IDA PMID:11959998
- Vacuolar SNARE complex SSO1-SEC9-NYV1: involved in, IDA PMID:11001046
- Vacuolar SNARE complex VAM3-VTI1-VAM7-YKT6: involved in, NAS PMID:30097515
- Vesicular SNARE complex SSO1-SEC9-SNC1: involved in, IDA PMID:11001046
- Vesicular SNARE complex SSO1-SEC9-SNC2: involved in, IDA PMID:11001046
- Vesicular SNARE complex SSO1-SPO20-SNC2: involved in, IDA PMID:19064671
- Vesicular SNARE complex SSO2-SEC9-SNC2: involved in, IDA PMID:28112172

Further genes annotated to more specific terms (18):
- UFE1 (Ufe1p)
- USE1 (SNAP receptor USE1)
- USO1 (Uso1p)
- VPS33 (tethering complex ATP-binding subunit VPS33)
- VPS8 (CORVET complex membrane-binding subunit VPS8)
- STT4 (1-phosphatidylinositol 4-kinase STT4)
- SAC1 (phosphatidylinositol-3-phosphatase SAC1)
- NPL3 (mRNA-binding protein NPL3)
- BOI2 (Boi2p)
- SEC20 (Sec20p)
- YIP1 (transporter YIP1)
- SEC18 (AAA family ATPase SEC18)
- VPS45 (Vps45p)
- YPT1 (Rab family GTPase YPT1)
- SEC17 (alpha-soluble NSF attachment protein SEC17)
- VPS41 (Vps41p)
- SLY1 (syntaxin-binding protein)
- BOI1 (Boi1p)

GO term: vesicle fusion
Fusion of the membrane of a transport vesicle with its target membrane.
Identifier: GO:0006906
Parent terms: is a vesicle organization; is a organelle membrane fusion; part of vesicle-mediated transport
Child terms with annotated genes: endosomal vesicle fusion (2); SNARE complex assembly (5); Golgi vesicle fusion to target membrane (12); vesicle fusion with endoplasmic reticulum (4); vesicle fusion with Golgi apparatus (17); vesicle fusion with vacuole (2); autophagosome-lysosome fusion (5); amphisome-lysosome fusion (4); vesicle fusion to plasma membrane (8)
